KCNA2 (Homo sapiens): relations recorded in curated interaction databases

KCNA2 interacts with ABCB10 (BioGRID) [PMID 33961781]; ABCB9 (BioGRID) [PMID 33961781]; ABCD4 (BioGRID) [PMID 33961781]; ABHD12 (BioGRID) [PMID 33961781]; ABHD16A (BioGRID) [PMID 33961781]; ABHD3 (BioGRID) [PMID 33961781]; ADCK2 (BioGRID) [PMID 33961781]; ALG12 (BioGRID) [PMID 33961781]; AMFR (BioGRID) [PMID 33961781]; AREL1 (BioGRID) [PMID 33961781]; ARF5 (BioGRID) [PMID 33961781]; ARL17A (BioGRID) [PMID 33961781]; ARL17B (BioGRID) [PMID 33961781]; ATP9A (BioGRID) [PMID 33961781]; B3GALT6 (BioGRID) [PMID 33961781]; BNIP1 (BioGRID) [PMID 33961781]; C1orf43 (BioGRID) [PMID 33961781]; C2CD2L (BioGRID) [PMID 33961781]; C3orf33 (BioGRID) [PMID 33961781]; CAMLG (IntAct/BioGRID) [PMID 25416956, 32296183, 33961781]; CD320 (BioGRID) [PMID 33961781]; CISD2 (BioGRID) [PMID 33961781]; CNTN1 (HPRD) [PMID 14592966]; CNTN6 (HPRD) [PMID 14592966]; CNTNAP1 (BioGRID/HPRD) [PMID 14592966].
KCNA2 interacts with CNTNAP2 (BioGRID/HPRD) [PMID 10624965, 12438413]; CTTN (BioGRID/HPRD) [PMID 12151401, 17959782]; CYB5R1 (BioGRID) [PMID 33961781]; CYP51A1 (BioGRID) [PMID 33961781]; DCAKD (BioGRID) [PMID 33961781]; DEGS1 (BioGRID) [PMID 33961781]; DHRS13 (BioGRID) [PMID 33961781]; DHRS7 (BioGRID) [PMID 33961781]; DLG1 (HPRD) [PMID 7477295]; DLG4 (BioGRID/HPRD) [PMID 12435606, 12438413]; DNAJC18 (BioGRID) [PMID 33961781]; DNAJC30 (BioGRID) [PMID 33961781]; DOLK (BioGRID) [PMID 33961781]; EPHX1 (BioGRID) [PMID 33961781]; ETV1 (HPRD) [PMID 12569367]; FADS1 (BioGRID) [PMID 33961781]; FAM3C (IntAct/BioGRID) [PMID 32296183]; FAR2 (BioGRID) [PMID 33961781]; FBXO11 (BioGRID) [PMID 33961781]; FYN (BioGRID) [PMID 11149959]; GHDC (BioGRID) [PMID 33961781]; GOLIM4 (BioGRID) [PMID 33961781]; GOLM1 (BioGRID) [PMID 33961781]; GOSR1 (BioGRID) [PMID 33961781]; HACD2 (BioGRID) [PMID 33961781].
KCNA2 interacts with INTS6 (BioGRID) [PMID 33961781]; IQCB1 (BioGRID) [PMID 33961781]; KCNA1 (BioGRID/HPRD) [PMID 10428084, 10428758, 10624965]; KCNA3 (BioGRID/HPRD) [PMID 10428084, 12944270, 33961781]; KCNA4 (BioGRID/HPRD) [PMID 10428084, 10428758]; KCNA5 (BioGRID/HPRD) [PMID 11149959, 12815189]; KCNAB1 (BioGRID/HPRD) [PMID 8636142, 11401852, 14592966]; KCNAB2 (IntAct/BioGRID/HPRD) [PMID 8636142, 10428084, 10624965, 21357749, 33961781]; KCNG1 (BioGRID) [PMID 33961781]; KCNQ5 (BioGRID) [PMID 33961781]; LCLAT1 (BioGRID) [PMID 33961781]; LEMD2 (BioGRID) [PMID 33961781]; LETMD1 (BioGRID) [PMID 33961781]; LPCAT4 (BioGRID) [PMID 33961781]; LRRC8C (BioGRID) [PMID 33961781]; LRRC8E (BioGRID) [PMID 33961781]; MTARC1 (BioGRID) [PMID 33961781]; MTARC2 (BioGRID) [PMID 33961781]; MYO9A (BioGRID) [PMID 33961781]; NAT14 (BioGRID) [PMID 33961781]; NEU1 (BioGRID) [PMID 10896669]; NPLOC4 (BioGRID) [PMID 33961781]; NUS1 (BioGRID) [PMID 33961781]; PAQR4 (BioGRID) [PMID 33961781]; PCNX3 (BioGRID) [PMID 33961781].
KCNA2 interacts with PDE3B (BioGRID) [PMID 33961781]; PIGO (BioGRID) [PMID 33961781]; PIGQ (BioGRID) [PMID 33961781]; POM121 (BioGRID) [PMID 33961781]; POM121C (BioGRID) [PMID 33961781]; PPM1L (BioGRID) [PMID 33961781]; PPP1R15B (BioGRID) [PMID 33961781]; PRR11 (BioGRID) [PMID 33961781]; PTK2B (BioGRID/HPRD) [PMID 11739373]; PTPRA (BioGRID/HPRD) [PMID 9878055]; REEP4 (BioGRID) [PMID 33961781]; RETSAT (BioGRID) [PMID 33961781]; RHBDD1 (BioGRID) [PMID 33961781]; RHOA (BIND/BioGRID/HPRD) [PMID 9635436]; RNFT1 (BioGRID) [PMID 33961781]; RTN4 (BioGRID/HPRD) [PMID 14592966]; SARAF (BioGRID) [PMID 33961781]; SLC12A9 (BioGRID) [PMID 33961781]; SLC27A3 (BioGRID) [PMID 33961781]; SLC27A6 (BioGRID) [PMID 33961781]; SLC30A6 (BioGRID) [PMID 33961781]; SLC35F5 (BioGRID) [PMID 33961781]; SLC38A10 (BioGRID) [PMID 33961781]; SNX14 (BioGRID) [PMID 33961781]; SPCS2 (BioGRID) [PMID 33961781].
KCNA2 interacts with SQLE (BioGRID) [PMID 33961781]; SREBF2 (BioGRID) [PMID 33961781]; ST7L (BioGRID) [PMID 33961781]; TAP1 (BioGRID) [PMID 33961781]; TAP2 (BioGRID) [PMID 33961781]; TMEM120B (BioGRID) [PMID 33961781]; TMEM129 (BioGRID) [PMID 33961781]; TMEM214 (BioGRID) [PMID 33961781]; TMEM223 (BioGRID) [PMID 33961781]; TMEM38B (BioGRID) [PMID 33961781]; TMEM39B (BioGRID) [PMID 33961781]; TMEM63B (BioGRID) [PMID 33961781]; TMX2 (BioGRID) [PMID 33961781]; UBAC2 (BioGRID) [PMID 33961781]; UBE4A (BioGRID) [PMID 33961781]; USP33 (BioGRID) [PMID 33961781]; VANGL2 (BioGRID) [PMID 33961781]; VRK2 (BioGRID) [PMID 33961781]; XPR1 (BioGRID) [PMID 33961781]; ZDHHC9 (BioGRID) [PMID 33961781]; ZMPSTE24 (BioGRID) [PMID 33961781].
KCNA2 is in a complex with CNTNAP1 (CORUM) [PMID 14592966]; KCNA1 (CORUM) [PMID 11086297, 14592966]; KCNAB2 (CORUM) [PMID 11086297]; RTN4 (CORUM) [PMID 14592966].